Organism: Homo sapiens
Source: Gene Ontology annotations
Aspect: biological process
Evidence codes: IBA biological aspect of ancestor; IEA electronic annotation; IMP mutant phenotype

Genes annotated directly (4):
- RELB (RELB proto-oncogene, NF-kB subunit): involved in, IMP PMID:26385063; IEA
- IKZF1 (IKAROS family zinc finger 1): involved in, IMP PMID:17934067; IEA
- LY6D: involved in, IEA; IBA
- IL2RG (interleukin 2 receptor subunit gamma): involved in, IBA

Further genes annotated to more specific terms (211):
ANXA1, CR2, IL18RAP, NFAM1, THEMIS, KLF6, TCF7, MTOR, IGHM, LFNG, PSMB8, CRACR2A, PTPN2, FOXP3, EOMES, PSMB1, CTSL, TNFSF8, SCART1, ADGRG3, BLNK, RAG2, RAG1, DOCK10, TNFSF13B,
PTPRJ, SPIB, ADAM17, STAT3, ZBTB46, KIT, RABL3, PSMA6, IL2, POU2AF1, PSMA2, CD1D, HDAC5, CD28, ITGB1, CCR6, SHH, RSAD2, PBX1, PRR7, EZH2, PTK2B, TOP2B, CD8A, AICDA,
ST3GAL1, AIRE, PSMB10, ZAP70, IL21, CD3G, FLT3LG, NFKBIZ, FCGR2B, CFB, AXL, RORC, JAK1, PSMB11, MR1, TMEM98, TCF3, MSH2, GATA3, TRAF3IP2, IRF4, PIK3R1, PTPRC, GPS2, IL4,
VCAM1, ZFPM1, MEN1, LIG4, SLAMF8, CD79A, FNIP1, ATM, MS4A1, TBX21, TAOK3, IL11, SLAMF6, CD79B, FOXN1, BATF, IL6R, KLRC1, SLC25A5, FADD, ICOSLG, NHEJ1, CD4, JAG2, IL11RA,
IKZF3, SLC39A7, CD3E, HHEX, LY9, TPD52, PTGER4, JMJD1C, FLT3, PIK3R3, NOTCH2, CD3D, NFE2L2, DCAF1, PSMA5, FOXP1, SPI1, LRRC8A, IL18, BTNL8, KMT2A, NFATC3, LCK, IL12B, ZBTB7B,
CLCF1, PRDM16, ATF2, LYL1, HDAC9, PTPN22, PSMB2, PSMA1, SOX4, PSMA7, DOCK11, SYVN1, MYB, JAK3, TGFB1, PSMA3, IRF2BP2, PSMA4, ASCL2, ITK, BTNL3, SMC2, CD74, DLL1, LEPR,
CCR7, ZFP36L1, SOCS3, PSMB3, PIK3R2, ZBTB35, TOX, GPHRB, STAT4, LEP, ZFP36L2, IL6, AQP8, ENTPD7, PDP2, IL18R1, SEMA4A, LEF1, RHOH, RORA, HDAC4, IL10, IRF8, DNAJB9, NCAPH,
PIK3CD, ITGA4, CDH17, PSMB9, SMC4, IL6ST, RIPK3, GPHRA, SOX13, IL40, HMGB1, LMBR1L, KAT7, TBK1, ATP7A, CHD7, PAX5, USP44, PLCG2, SPN, PSMB4, ZBTB16, MFNG, DLL4, RHOA,
PTCRA, ZBTB7A, SLAMF1, ICOS, YY1, CEBPG, GPR183, GLI3, NFIL3, PHF14, ADAM10

GO term: lymphocyte differentiation
The process in which a relatively unspecialized precursor cell acquires specialized features of a lymphocyte. A lymphocyte is a leukocyte commonly found in the blood and lymph that has the characteristics of a large nucleus, a neutral staining cytoplasm, and prominent heterochromatin.
Identifier: GO:0030098
Synonyms: lymphocyte cell differentiation; lymphocytic blood cell differentiation
Parent terms: is a lymphocyte activation; is a mononuclear cell differentiation
Child terms with annotated genes: natural killer cell differentiation (9); B cell differentiation (93); T cell differentiation (137)
